Gene set: Hypertension
Species: Homo sapiens
Database: Harmonizome dataset DISEASES Experimental Gene-Disease Association Evidence Scores 2025
Description: Persistently high systemic arterial BLOOD PRESSURE. Based on multiple readings (BLOOD PRESSURE DETERMINATION), hypertension is currently defined as when SYSTOLIC PRESSURE is consistently greater than 140 mm Hg or when DIASTOLIC PRESSURE is consistently 90 mm Hg or more. (Experimental Factor Ontology, EFO_0000537)
Set type: disease
Association: gene-disease associations by integrating evidence from experimental studies
Measurement: genetic association by data aggregation from genome-wide association and other genetic association studies

Genes (486):
ARHGAP42, CFAP299, FGF5, PRDM8, NPR3, CNNM2, NT5C2, ATP2B1, POC1B, CENPA, KCNK3, SLC35F6, CIB4, RPEL1, GALNT4, ST7L, FES, PRC1, FURIN, HDDC3, UNC45A, MAN2A2, RCCD1, BLM, PEX14,
CASZ1, AS3MT, BORCS7, COL11A2, BRD2, HLA-DOA, HLA-DPA1, HLA-DPB1, FGD5, EDN3, ZNF831, NR2C2, CUX2, PHETA1, NPPA, NPPB, CLCN6, FIGN, WNT2B, CTTNBP2NL, PLCE1, TNNI2, LSP1, SYT8, TNNT3,
MRPL23, MTHFR, DRAXIN, C1orf167, AGTRAP, WBP1L, CYP17A1, TBX2, TBX4, BCAS3, ABHD16A, LY6G6D, LY6G5C, LY6G5B, GPANK1, MSH5, DDAH2, MPIG6B, CSNK2B, LY6G6C, LY6G6F, CLIC1, BAG6, APOM, PRRC2A,
C6orf47, ELAVL3, SWSAP1, RAB3D, EPOR, PLPPR2, RGL3, TSPAN16, ZNF653, CCDC159, ECSIT, PRKCSH, TMEM205, SBF2, SLC39A12, CACNB2, NSUN6, CACNA1D, CHDH, FAM194C, HOXA13, HOXA7, HOXA6, HOXA5, HOXA9,
HOXA11, HOXA10, HOXA3, HOXA4, HEXIM1, NMT1, ACBD4, PLCD3, HEXIM2, DCAKD, SUB1, CDKAL1, EVX1, MYBPC3, CELF1, MADD, SPI1, SFXN2, VWA7, HSPA1A, HSPA1L, AMPD3, VARS1, LSM2, ADM,
TSGA13, KLF14, TAFA3, PPM1J, CAPZA1, MOV10, RHOC, CPLX3, LMAN1L, ULK3, CSK, SCAMP2, BANK1, SLC39A8, INA, HOXA2, INSR, ZNF557, ARHGEF18, L2HGDH, VCPKMT, SOS2, GP2, PDILT, ACSM2A,
ACSM5, UMOD, CYP11B1, CYP11B2, GML, SH2B3, ATXN2, LTA, NFKBIL1, NOC3L, LCORL, CAST, ERAP2, ERAP1, HOXA1, PIM1, TMEM217, SLC39A13, PSMC3, RAPSN, DDHD2, STAR, ASH2L, LSM1, PLPP5,
NSD3, BAG4, TNF, LTB, LST1, NCR3, AIF1, ARHGAP10, NR3C2, H2BC5, H4C3, H4C4, H2AC4, TRIM38, H2BC3, H1-6, H3C1, H1-4, H1-2, H4C1, H1-1, B4GAT1-DT, H2AC6, H4C2, H2BC4,
HFE, SAPCD1, CABCOCO1, GPR160, PHC3, PACSIN3, DDB2, NR1H3, ARFGAP2, PTPRJ, LIMA1, GPD1, ASIC1, COX14, CERS5, SMARCD1, FAM180B, FNBP4, AGBL2, KBTBD4, MTCH2, NDUFS3, C1QTNF4, PTPMT1, ZC2HC1A,
PKIA, PDGFC, FBRSL1, GALNT9, L3MBTL4, CCDC33, CYP11A1, SEMA7A, UBL7, INPP5A, NKX6-2, CDC20, NEU1, ZBTB12, WHR1, ELOVL1, EHMT2, SZT2, SLC44A4, HSPA1B, TIE1, MPL, MED8, NELFE, C2,
CFB, DXO, HYI, MAP3K1, HLA-B, TMUB1, FASTK, AGAP3, KCNH2, ABCB8, SLC4A2, ASIC3, ATG9B, CDK5, NOS3, TMEM97, TNFAIP1, SARM1, POLDIP2, IFT20, VMA12, SEBOX, SLC46A1, VTN, TSSK1B,
MCC, DCP2, FAM219B, SCAMP5, COX5A, MPI, RPP25, GUCY1A1, SCARB1, EML6, NCOR2, RFLNA, LRRC7, RNF43, HLA-C, TSPOAP1, SWAP70, SUPT4H1, HSF5, MPO, ZBTB10, MEGF6, HOXB1, PRDM16, HOXB3,
HOXB8, HOXB2, HOXB9, ARHGEF16, HOXB5, HOXB4, HOXB7, HOXB6, FBN1, C12orf42, DUT, FRMD3, ACHE, SRRT, SLC12A9, UFSP1, EPHB4, ZAN, MUC3A, TRIP6, SH3PXD2A, SLK, STN1, GRM5, TYR,
TRPM7, USP8, USP50, BAD, PRDX5, TRABD, VEGFB, CCDC88B, TRPT1, PPP1R14B, PLCB3, PSMB5, FKBP2, STIP1, LRP10, PLXNB2, MAPK12, MAPK11, ESRRA, DNAJC4, HAUS4, TUBGCP6, MACROD1, SELENOO, NUDT22,
PPP6R2, DENND6B, HDAC10, MMP14, AJUBA, RBM23, KCNK4, TRMT112, REM2, PRMT5, C14orf93, RPS6KA4, FERMT3, CATSPERZ, GPR137, PNO1, PPP3R1, C1D, ARHGAP31, POGLUT1, TMEM39A, ST3GAL4, KIRREL3, DCPS, OR4B1,
OR4X1, OR4X2, OR4C3, OR4S1, PRKAG2, RHEB, PLEKHA1, HTRA1, ARMS2, STXBP5, PIK3CG, CCDC71L, YES1, ENOSF1, LRRC25, SDHAF2, PGPEP1, SSBP4, LSM4, LRRC10B, GDF15, JUND, CPSF7, PDE4C, SYT7,
IQCN, ELL, ISYNA1, RPTOR, NPTX1, FCN3, WDTC1, WASF2, GPR3, MAP3K6, SYTL1, CD164L2, TMEM222, CCL21, CCL27, SIGMAR1, PHF24, GALT, FGD4, IL11RA, CNTFR, DNM1L, ENHO, DCTN3, ARID3C,
RPP25L, CCL19, ZNF423, USE1, CPAMD8, MYO9B, ENPEP, HAUS8, TMEM116, ALDH2, MAPKAPK5, CYP1A2, EDC3, CYP1A1, SLCO1C1, PDE3A, COPG2, RSPO3, DMRTA1, NAA25, VRK2, HECTD4, FANCL, TRAFD1, TBC1D22B,
PLOD1, KIAA2013, MFN2, CBLN2, AKR1B1, AKR1B10, AKR1B15, DDX39B, ATP6V1G2, MICB, MCCD1, SLC4A7, CSMD3, FGD2, PDE1A, DNAJC10, ADRB1, NHLRC2, SLC24A5, MAP9, MSX2, PCDH18, NUP160, DTNB, DNMT3A,
BCAR1, CTRB2, CTRB1, CFDP1, ASIC5, GUCY1B1, TBX20, HERPUD2, B3GLCT, RXFP2, FOLH1
